succinate transport
Sus scrofa, Gene Ontology annotations

The directed movement of succinate, the dianion of ethane dicarboxylic acid, into, out of or within a cell, or between cells, by means of some agent such as a transporter or pore.

Identifier: GO:0015744
Parent terms: is a C4-dicarboxylate transport
Child terms with annotated genes: succinate transmembrane transport (3)
Aspect: biological process
Evidence codes: IBA biological aspect of ancestor; IEA electronic annotation

Genes annotated directly (1):
- SLC13A5 (solute carrier family 13 member 5): involved in, IBA; IEA

Further genes annotated to more specific terms (2):
SLC13A2 SLC25A10
